Phenotype: Axial hypotonia (part 2 of 2)
Species: Homo sapiens
Database: Human Phenotype Ontology gene annotations
Description: Muscular hypotonia (abnormally low muscle tone) affecting the musculature of the trunk.
Identifier: HP:0008936
Synonyms: Low muscle tone in trunk; Muscular hypotonia of the trunk; Truncal hypotonia
Parent terms: is a Hypotonia

Genes with this phenotype in their diseases, continued:
- MINPP1: pontocerebellar hypoplasia, type 16 (OMIM:619527, 8/8)
- MKS1: Meckel syndrome, type 1 (OMIM:249000, 1/1)
- MMACHC: methylmalonic aciduria and homocystinuria type cblC (OMIM:277400, 1/3)
- MPV17: mitochondrial DNA depletion syndrome 6 (hepatocerebral type) (OMIM:256810, 4/4)
- MRPL12: combined oxidative phosphorylation deficiency 45 (OMIM:618951, 1/1)
- MRPS22: hypotonia with lactic acidemia and hyperammonemia (OMIM:611719)
- MSL2: Karayol-Borroto-Haghshenas neurodevelopmental syndrome (OMIM:620985, 1/1)
- NALCN: hypotonia, infantile, with psychomotor retardation and characteristic facies 1 (OMIM:615419, 2/2)
- NAPB: developmental and epileptic encephalopathy 107 (OMIM:620033, 1/1)
- NARS2 (asparaginyl-tRNA synthetase 2, mitochondrial): DEND syndrome (ORPHA:79134, frequent)
- NAXD: NAD(P)HX dehydratase deficiency (OMIM:618321, 1/6)
- NDUFA1: mitochondrial complex I deficiency, nuclear type 12 (OMIM:301020, 1/2)
- NDUFA13: mitochondrial complex I deficiency, nuclear type 28 (OMIM:618249, 2/2)
- NDUFA6 (NADH:ubiquinone oxidoreductase subunit A6): mitochondrial complex I deficiency, nuclear type 33 (OMIM:618253, 1/4)
- NDUFB11: linear skin defects with multiple congenital anomalies 3 (OMIM:300952, 1/2)
- NDUFC2: mitochondrial complex I deficiency, nuclear type 36 (OMIM:619170, 1/3)
- NDUFS1: mitochondrial complex I deficiency, nuclear type 5 (OMIM:618226, 1/3)
- NDUFS2: mitochondrial complex I deficiency, nuclear type 6 (OMIM:618228, 2/6)
- NDUFV2: mitochondrial complex I deficiency, nuclear type 7 (OMIM:618229, 1/1)
- NECAP1: developmental and epileptic encephalopathy, 21 (OMIM:615833, 4/4)
- NEDD4L: periventricular nodular heterotopia 7 (OMIM:617201, 4/7)
- NEUROD2: developmental and epileptic encephalopathy, 72 (OMIM:618374, 1/2)
- NEXMIF: X-linked intellectual disability, Cantagrel type (OMIM:300912, 1/7)
- NFIX (nuclear factor I X): Marshall-Smith syndrome (OMIM:602535, 1/2)
- NFU1 (NFU1 iron-sulfur cluster scaffold): multiple mitochondrial dysfunctions syndrome 1 (OMIM:605711, 1/1)
- NMNAT1: spondyloepiphyseal dysplasia, sensorineural hearing loss, impaired intellectual development, and leber congenital amaurosis (OMIM:619260, 1/1)
- NODAL: Midline interhemispheric variant of holoprosencephaly (ORPHA:93926, occasional); Lobar holoprosencephaly (ORPHA:93924, occasional); Alobar holoprosencephaly (ORPHA:93925, occasional); 1 more
- NONO: intellectual developmental disorder, X-linked, syndromic 34 (OMIM:300967, 1/1)
- NOTCH3: autosomal recessive cerebral arteriopathy with subcortical infarcts and leukoencephalopathy 1 (OMIM:621295, 2/2)
- NRROS: seizures, early-onset, with neurodegeneration and brain calcifications (OMIM:618875, 6/6)
- NSMCE3: lung disease, immunodeficiency, and chromosome breakage syndrome; (OMIM:617241, 1/4)
- NSRP1: neurodevelopmental disorder with spasticity, seizures, and brain abnormalities (OMIM:620001, 6/6)
- NSUN2: intellectual developmental disorder, autosomal recessive 5 (OMIM:611091)
- NT5C2: hereditary spastic paraplegia 45 (OMIM:613162, 2/2)
- NUS1: congenital disorder of glycosylation, type Iaa (OMIM:617082, 2/2)
- OCLN (occludin): pseudo-TORCH syndrome 1 (OMIM:251290)
- OPA1: mitochondrial DNA depletion syndrome 14B (cardioencephalomyopathic type) (OMIM:616896, 1/2)
- OSTM1: autosomal recessive osteopetrosis 5 (OMIM:259720, 2/4)
- PAFAH1B1: Lissencephaly due to LIS1 mutation (ORPHA:95232, frequent); lissencephaly due to LIS1 mutation (OMIM:607432)
- PAM16: autosomal recessive spondylometaphyseal dysplasia, Megarbane type (OMIM:613320)
- PARS2: developmental and epileptic encephalopathy, 75 (OMIM:618437)
- PAX7: myopathy, congenital, progressive, with scoliosis (OMIM:618578, 4/5)
- PCBD1: Pterin-4 alpha-carbinolamine dehydratase deficiency (ORPHA:1578, occasional)
- PCCA (propionyl-CoA carboxylase subunit alpha): propionic acidemia (OMIM:606054)
- PCCB: propionic acidemia (OMIM:606054)
- PCDH12: diencephalic-mesencephalic junction dysplasia syndrome 1 (OMIM:251280, 3/3)
- PCGF2: turnpenny-fry syndrome (OMIM:618371)
- PCLO: pontocerebellar hypoplasia type 3 (OMIM:608027, 4/4)
- PDE10A: infantile-onset generalized dyskinesia with orofacial involvement (OMIM:616921); Infantile-onset generalized dyskinesia with orofacial involvement (ORPHA:494526, frequent)
- PDE2A: intellectual developmental disorder with paroxysmal dyskinesia or seizures (OMIM:619150, 2/3)
- PDHX: Pyruvate dehydrogenase E3-binding protein deficiency (ORPHA:255182, occasional)
- PDP1: Pyruvate dehydrogenase phosphatase deficiency (ORPHA:79246, frequent)
- PEX14: peroxisome biogenesis disorder 13A (Zellweger) (OMIM:614887, 1/1)
- PEX3: peroxisome biogenesis disorder 10B (OMIM:617370, 1/1)
- PGAP1: intellectual disability, autosomal recessive 42 (OMIM:615802, 1/2)
- PGBD5: neurodevelopmental disorder with seizures, hypotonia, and variable spasticity (OMIM:621482, 9/9)
- PI4K2A: neurodevelopmental disorder with hyperkinetic movements, seizures, and structural brain abnormalities (OMIM:620732, 4/4)
- PIGA: NEURODEVELOPMENTAL DISORDER WITH EPILEPSY AND HEMOCHROMATOSIS (OMIM:301072, 2/2); multiple congenital anomalies-hypotonia-seizures syndrome 2 (OMIM:300868, 5/6)
- PIGP: developmental and epileptic encephalopathy, 55 (OMIM:617599)
- PIGY: hyperphosphatasia with impaired intellectual development syndrome 6 (OMIM:616809, 2/2)
- PIK3R2: megalencephaly-polymicrogyria-polydactyly-hydrocephalus syndrome 1 (OMIM:603387)
- PLA2G6: PLA2G6-related neurodegeneration, infantile-onset (ORPHA:35069, frequent)
- PLCB1 (phospholipase C beta 1): developmental and epileptic encephalopathy, 12 (OMIM:613722, 1/1)
- PLCH1: Alobar holoprosencephaly (ORPHA:93925, occasional)
- PLP1: Pelizaeus-Merzbacher disease, classic form (ORPHA:280219, frequent)
- PMM2: PMM2-CDG (ORPHA:79318, frequent)
- PNPO (pyridoxamine 5'-phosphate oxidase): Pyridoxamine-5-phosphate deficiency-developmental and epileptic encephalopathy (ORPHA:79096, frequent); pyridoxal phosphate-responsive seizures (OMIM:610090)
- PNPT1: Combined oxidative phosphorylation defect type 13 (ORPHA:319514, frequent); combined oxidative phosphorylation defect type 13 (OMIM:614932, 2/2)
- POGZ: intellectual disability-microcephaly-strabismus-behavioral abnormalities syndrome (OMIM:616364, 8/12)
- PPP1R15B: Primary microcephaly-mild intellectual disability-young-onset diabetes syndrome (ORPHA:391408, occasional)
- PRDM13: pontocerebellar hypoplasia, IIA 17 (OMIM:619909, 6/6)
- PRDX1: methylmalonic aciduria and homocystinuria type cblC (OMIM:277400, 1/3)
- PRPS1: Lethal ataxia with deafness and optic atrophy (ORPHA:1187, frequent); X-linked intellectual disability-limb spasticity-retinal dystrophy-arginine vasopressin deficiency (ORPHA:423479, frequent)
- PRR12: neuroocular syndrome 1 (OMIM:619539, 1/3)
- PRUNE1: PRUNE1-related neurological syndrome (ORPHA:544469, very frequent)
- PSAP: Infantile Krabbe disease (ORPHA:206436, frequent)
- PSAT1: Phosphoserine aminotransferase deficiency, infantile/juvenile form (ORPHA:284417, frequent)
- PSMC1: neurodevelopmental disorder with poor growth, spastic tetraplegia, and hearing loss (OMIM:620071, 3/3)
- PTBP1: STAD syndrome (OMIM:621495, 1/2)
- PTCH1: Midline interhemispheric variant of holoprosencephaly (ORPHA:93926, occasional); Lobar holoprosencephaly (ORPHA:93924, occasional); Alobar holoprosencephaly (ORPHA:93925, occasional); 1 more
- PTPN23: neurodevelopmental disorder and structural brain anomalies with or without seizures and spasticity (OMIM:618890, 1/1)
- PTS: BH4-deficient hyperphenylalaninemia A (OMIM:261640)
- PUM1: neurodevelopmental disorder with motor abnormalities, seizures, and facial dysmorphism (OMIM:620719, 2/2)
- PYCR2: leukodystrophy, hypomyelinating, 10 (OMIM:616420)
- RAB18: Warburg micro syndrome 3 (OMIM:614222, 12/12)
- RAB3GAP2: Warburg micro syndrome 2 (OMIM:614225)
- RAP1GDS1: Alfadhel syndrome (OMIM:620655, 5/5)
- RARS1: RARS-related autosomal recessive hypomyelinating leukodystrophy (ORPHA:438114, frequent); leukodystrophy, hypomyelinating, 9 (OMIM:616140, 1/4)
- RARS2: pontocerebellar hypoplasia type 6 (OMIM:611523, 1/3)
- REPS1: neurodegeneration with brain iron accumulation 7 (OMIM:617916, 1/2)
- RNASEH2A: Aicardi-Goutières syndrome (ORPHA:51, frequent)
- RNASEH2B: Aicardi-Goutières syndrome (ORPHA:51, frequent)
- RNASEH2C: Aicardi-Goutières syndrome (ORPHA:51, frequent)
- RNU12: Congenital cerebellar ataxia due to RNU12 mutation (ORPHA:512260, frequent)
- RNU2-2: developmental and epileptic encephalopathy 119 (OMIM:621304, 1/1)
- RNU7-1 (RNA, U7 small nuclear 1): Aicardi-Goutières syndrome (ORPHA:51, frequent); Aicardi-Goutieres syndrome 9 (OMIM:619487, 1/16)
- ROBO3: gaze palsy, familial horizontal, with progressive scoliosis 1 (OMIM:607313, 1/2)
- RRM2B: mitochondrial DNA depletion syndrome 8a (OMIM:612075, 7/7)
- RTTN: Microcephalic cortical malformations-short stature due to RTTN deficiency (ORPHA:468631, occasional)
- RUSC2: intellectual developmental disorder, autosomal recessive 61 (OMIM:617773, 11/13)
- RYR1: Congenital myopathy with myasthenic-like onset (ORPHA:424107, frequent)
- SAMHD1: Aicardi-Goutières syndrome (ORPHA:51, frequent); Aicardi-Goutieres syndrome 5 (OMIM:612952)
- SATB1: KOHLSCHUTTER-TONZ SYNDROME-LIKE (OMIM:619229, 3/25)
- SCN1A: developmental and epileptic encephalopathy 6B (OMIM:619317, 5/9)
- SCO1: mitochondrial complex IV deficiency, nuclear type 4 (OMIM:619048, 1/1)
- SDHB: mitochondrial complex 2 deficiency, nuclear type 4 (OMIM:619224, 4/5)
- SEL1L: neurodevelopmental disorder with hypotonia, poor growth, dysmorphic facies, and agammaglobulinemia (OMIM:621068, 5/5)
- SEPSECS: Pontocerebellar hypoplasia type 2 (ORPHA:2524, occasional)
- SET: intellectual developmental disorder, autosomal dominant 58 (OMIM:618106, 1/5)
- SHH: Midline interhemispheric variant of holoprosencephaly (ORPHA:93926, occasional); Lobar holoprosencephaly (ORPHA:93924, occasional); Alobar holoprosencephaly (ORPHA:93925, occasional); 1 more
- SIX3: Midline interhemispheric variant of holoprosencephaly (ORPHA:93926, occasional); Lobar holoprosencephaly (ORPHA:93924, occasional); Alobar holoprosencephaly (ORPHA:93925, occasional); 1 more
- SLC13A5 (solute carrier family 13 member 5): developmental and epileptic encephalopathy, 25 (OMIM:615905, 17/17)
- SLC16A2: Allan-Herndon-Dudley syndrome (ORPHA:59, very frequent)
- SLC18A2: Brain dopamine-serotonin vesicular transport disease (ORPHA:352649, very frequent); brain dopamine-serotonin vesicular transport disease (OMIM:618049, 1/1)
- SLC19A3: biotin-responsive basal ganglia disease (OMIM:607483)
- SLC1A2: developmental and epileptic encephalopathy, 41 (OMIM:617105, 1/3)
- SLC25A12: developmental and epileptic encephalopathy, 39 (OMIM:612949, 1/2)
- SLC25A19: Amish lethal microcephaly (OMIM:607196, 1/1)
- SLC30A9: psychomotor regression-oculomotor apraxia-movement disorder-nephropathy syndrome (OMIM:617595, 7/7)
- SLC31A1: neurodegeneration and seizures due to copper transport defect (OMIM:620306, 2/2)
- SLC35A2: SLC35A2-CDG (ORPHA:356961, frequent)
- SLC35B2: leukodystrophy, hypomyelinating, 26, with chondrodysplasia (OMIM:620269, 1/2)
- SLC38A3: developmental and epileptic encephalopathy 102 (OMIM:619881, 10/10)
- SLC39A14: hypermanganesemia with dystonia 2 (OMIM:617013, 2/9); Dystonia-parkinsonism-hypermanganesemia syndrome (ORPHA:521406, frequent)
- SLC4A10: neurodevelopmental disorder with hypotonia and characteristic brain abnormalities (OMIM:620746, 13/15)
- SLC6A3: Infantile dystonia-parkinsonism (ORPHA:238455, frequent); classic dopamine transporter deficiency syndrome (OMIM:613135, 8/11)
- SLC6A8: creatine transporter deficiency (OMIM:300352, 1/3)
- SLC6A9: atypical glycine encephalopathy (OMIM:617301)
- SMC1A: developmental and epileptic encephalopathy, 85, with or without midline brain defects (OMIM:301044, 1/1); Semilobar holoprosencephaly (ORPHA:220386, occasional)
- SMG9: heart and brain malformation syndrome (OMIM:616920, 11/13)
- SOD1: spastic tetraplegia and axial hypotonia, progressive (OMIM:618598, 2/2)
- SOX10: Waardenburg syndrome type 2E (OMIM:611584)
- SOX4: Coffin-Siris syndrome 10 (OMIM:618506, 1/4)
- SPEG: myopathy, centronuclear, 5 (OMIM:615959, 1/3)
- SPOUT1: neurodevelopmental disorder with poor growth, seizures, and brain abnormalities (OMIM:621154, 2/2)
- SPR (sepiapterin reductase): dopa-responsive dystonia due to sepiapterin reductase deficiency (OMIM:612716); Dopa-responsive dystonia due to sepiapterin reductase deficiency (ORPHA:70594, frequent)
- SPTSSA: spastic paraplegia 90A, autosomal dominant (OMIM:620416, 2/2)
- STAG2: Alobar holoprosencephaly (ORPHA:93925, occasional); Semilobar holoprosencephaly (ORPHA:220386, occasional)
- STIL: Midline interhemispheric variant of holoprosencephaly (ORPHA:93926, occasional); Lobar holoprosencephaly (ORPHA:93924, occasional); Alobar holoprosencephaly (ORPHA:93925, occasional); 1 more
- STXBP1: 9q33.3q34.11 microdeletion syndrome (ORPHA:495818, very frequent)
- SUCLG1 (succinate-CoA ligase GDP/ADP-forming subunit alpha): mitochondrial DNA depletion syndrome 9 (OMIM:245400, 1/1)
- SUOX: isolated sulfite oxidase deficiency (OMIM:272300, 1/1)
- TARS2: combined oxidative phosphorylation defect type 21 (OMIM:615918, 2/2)
- TBC1D2B: neurodevelopmental disorder with seizures and gingival overgrowth (OMIM:619323, 1/4)
- TBCE: hypoparathyroidism-retardation-dysmorphism syndrome (OMIM:241410, 1/1)
- TEFM: combined oxidative phosphorylation deficiency 58 (OMIM:620451, 5/7)
- TGIF1: Midline interhemispheric variant of holoprosencephaly (ORPHA:93926, occasional); Lobar holoprosencephaly (ORPHA:93924, occasional); Alobar holoprosencephaly (ORPHA:93925, occasional); 1 more
- TH: TH-deficient dopa-responsive dystonia (OMIM:605407)
- TIAM1 (TIAM Rac1 associated GEF 1): neurodevelopmental disorder with language delay and seizures (OMIM:619908, 1/4)
- TM2D3: neurocardiorenal malformation syndrome (OMIM:621379, 3/3)
- TMTC3: lissencephaly 8 (OMIM:617255, 9/9)
- TNR: neurodevelopmental disorder, nonprogressive, with spasticity and transient opisthotonus (OMIM:619653, 8/12)
- TRA2B: Ramond-Elliott neurodevelopmental syndrome (OMIM:621421, 4/4)
- TRAPPC12: Early-onset progressive encephalopathy-hearing loss-pons hypoplasia-brain atrophy syndrome (ORPHA:500144, frequent); early-onset progressive encephalopathy-hearing loss-pons hypoplasia-brain atrophy syndrome (OMIM:617669, 3/3)
- TREX1: Aicardi-Goutières syndrome (ORPHA:51, frequent); Aicardi-Goutieres syndrome 1 (OMIM:225750)
- TRMT10A: Primary microcephaly-mild intellectual disability-young-onset diabetes syndrome (ORPHA:391408, occasional)
- TRNT1: congenital sideroblastic anemia-B-cell immunodeficiency-periodic fever-developmental delay syndrome (OMIM:616084)
- TSEN15: Pontocerebellar hypoplasia type 2 (ORPHA:2524, occasional)
- TSEN2: pontocerebellar hypoplasia type 2B (OMIM:612389, 1/1); Pontocerebellar hypoplasia type 2 (ORPHA:2524, occasional)
- TSEN34: Pontocerebellar hypoplasia type 2 (ORPHA:2524, occasional)
- TSEN54: Pontocerebellar hypoplasia type 2 (ORPHA:2524, occasional)
- TUBB3: complex cortical dysplasia with other brain malformations 1 (OMIM:614039, 8/9); Cortical dysgenesis with pontocerebellar hypoplasia due to TUBB3 mutation (ORPHA:300570, frequent)
- TUBB4A: leukodystrophy, hypomyelinating, 6 (OMIM:612438)
- TUBGCP2: pachygyria, microcephaly, developmental delay, and dysmorphic facies, with or without seizures (OMIM:618737, 3/5)
- UBA5: developmental and epileptic encephalopathy, 44 (OMIM:617132, 9/9)
- UBE3B: oculocerebrofacial syndrome, Kaufman type (OMIM:244450, 4/4)
- UFC1: neurodevelopmental disorder with spasticity and poor growth (OMIM:618076, 8/8)
- UGDH: developmental and epileptic encephalopathy, 84 (OMIM:618792, 35/60)
- UGP2: developmental and epileptic encephalopathy, 83 (OMIM:618744, 17/17)
- UQCRQ (ubiquinol-cytochrome c reductase complex III subunit VII): mitochondrial complex III deficiency nuclear type 4 (OMIM:615159, 20/20)
- VAMP2: neurodevelopmental disorder with hypotonia and autistic features with or without hyperkinetic movements (OMIM:618760, 5/5)
- VPS11: leukodystrophy, hypomyelinating, 12 (OMIM:616683)
- VPS13D (vacuolar protein sorting 13 homolog D): autosomal recessive cerebellar ataxia-saccadic intrusion syndrome (OMIM:607317)
- VPS41: spinocerebellar ataxia, autosomal recessive 29 (OMIM:619389, 2/9)
- WARS2: Infantile dystonia-parkinsonism (ORPHA:238455, frequent); WARS2-related combined oxidative phosphorylation defect (ORPHA:572798, frequent); neurodevelopmental disorder, mitochondrial, with abnormal movements and lactic acidosis, with or without seizures (OMIM:617710, 11/11)
- WDR45B: neurodevelopmental disorder with spastic quadriplegia and brain abnormalities with or without seizures (OMIM:617977, 2/6)
- WDR73: Galloway-Mowat syndrome 1 (OMIM:251300, 11/15)
- WWOX: developmental and epileptic encephalopathy, 28 (OMIM:616211, 10/15)
- YIF1B: Kaya-Barakat-Masson syndrome (OMIM:619125, 4/6)
- ZIC2: Midline interhemispheric variant of holoprosencephaly (ORPHA:93926, occasional); Lobar holoprosencephaly (ORPHA:93924, occasional); Alobar holoprosencephaly (ORPHA:93925, occasional); 1 more
- ZNF142: neurodevelopmental disorder with impaired speech and hyperkinetic movements (OMIM:618425, 1/7)
- ZNF526: Dentici-Novelli neurodevelopmental syndrome (OMIM:619877, 5/5)
- ZSWIM6: neurodevelopmental disorder with movement abnormalities, abnormal gait, and autistic features (OMIM:617865, 2/7)

Genes in whose patients this phenotype was looked for and not seen (1):
- SPTSSA : spastic paraplegia 90B, autosomal recessive (OMIM:620417, 0/1)
